GO term: positive regulation of focal adhesion assembly
Species: Rattus norvegicus
Database: Gene Ontology annotations
Description: Any process that activates or increases the frequency, rate or extent of focal adhesion assembly, the establishment and maturation of focal adhesions.
Identifier: GO:0051894
Synonyms: up regulation of focal adhesion formation; up-regulation of focal adhesion formation; upregulation of focal adhesion formation
Parent terms: is a positive regulation of cell-matrix adhesion; is a regulation of focal adhesion assembly; is a positive regulation of cell-substrate junction organization; is a positive regulation of cell junction assembly
Regulates: positively regulates focal adhesion assembly
Aspect: biological process
Evidence codes: IBA biological aspect of ancestor; IDA direct assay; IEA electronic annotation; IMP mutant phenotype; ISO sequence orthology; ISS sequence or structural similarity

Genes annotated directly (13):
- Cfl1 (cofilin 1): involved in, IMP PMID:24093776
- Cttn (cortactin): involved in, IMP PMID:18768925
- Enpp2 (ectonucleotide pyrophosphatase/phosphodiesterase 2): involved in, IDA PMID:22139091
- Epb41l5 (erythrocyte membrane protein band 4.1 like 5): acts upstream of or within, ISO
- Fmn1 (formin 1): acts upstream of or within, ISO
- Iqgap1 (IQ motif containing GTPase activating protein 1): involved in, IMP PMID:23657573
- Myh9 (myosin, heavy chain 9): involved in, IMP PMID:21598299
- Poldip2 (DNA polymerase delta interacting protein 2): involved in, IMP PMID:30354218
- Ppm1f (protein phosphatase, Mg2+/Mn2+ dependent, 1F): involved in, ISS; IEA; ISO
- Ptpn11 (protein tyrosine phosphatase, non-receptor type 11): involved in, IMP PMID:16905534
- Sdc4 (syndecan 4): involved in, IMP PMID:10504291
- Smad3 (SMAD family member 3): involved in, IDA PMID:15987742
- Thy1 (Thy-1 cell surface antigen): involved in, IBA; ISO; ISS PMID:18346467

Genes annotated directly: involved in, ISO (9):
Itgb1bp1 Kdr Map4k4 Nrp1 Rac1 S100a10 Tek Tsc1 Wnt4

Genes annotated directly: involved in, IEA; ISO (5):
Ankrd28, Fermt2, Abl1, Col16a1, Ptprj

Genes annotated directly: involved in, ISS; ISO (5):
Hrg, Hrgl1, Myoc, Rock1, Vegfa
